Organism: Homo sapiens
Source: DSigDB
Evidence: kinase inhibitor profiling, Roche panel

Targets (1):
- CDK5 (cyclin dependent kinase 5): Ki 7.94328 nM

Compound: Kinome_3288
